Transcription factor: WRKY27 (AT5G52830)
Species: Arabidopsis thaliana
Database: AGRIS AtRegNet

DAP-seq targets, PMID 27203113 (2481):
IAMT1, AT3G04750, AT5G19700, AT5G35380, PLL3, AT3G45935, DSEL, NAK, SD1-29, AQI, ATX2, AT5G16070, AT5G29550, AT5G55350, AT5G08670, POLA2, AT5G60170, AT3G55070, IAA7, WRKY9, EXPA4, PUB23, AT4G05040, WRKY22, SUT2,
LACS3, CML43, AT3G03280, AT1G28850, IAA2, CPK32, AT4G18815, AT5G31804, AT3G17070, JAZ10, NAI1, AT1G51920, CR4, AT5G51410, AT1G22040, AT5G51180, AT2G37540, CYP81F3, FY, ABI3, EFE, LCR17, GRIK2, PLDALPHA2, AT3G48020,
AT3G48640, CXE20, PTF1, KCS7, AT4G15070, CER9, AT5G31770, FT, AT5G57500, AT2G34990, AT2G32179, P4H5, AT3G57100, ACI1, MMP, DCAF1, AGP6, MYB15, ACS5, AT5G38396, RABA1e, SULTR1;2, CAX4, AZG2, AT3G46930,
AT1G17230, AT2G47720, AT2G28940, BCAT3, WOX4, AT1G10180, AT1G78400, AT2G35910, AT5G10760, WLIM2b, AT1G66480, ABCB12, AT1G80620, SDG16, AT5G59360, AT1G28250, AT1G66345, FLS4, BRM, RAN4, ERF104, AT3G32475, SOX, AT2G12730, PUB17,
AT3G46280, AT5G65370, AT3G52860, AT1G25460, AT5G06540, MIR863, AT5G60530, AT2G14870, AT1G29160, AT5G24230, AT5G25754, RBOH F, AT5G61260, AT3G56060, AT1G60835, AT5G55570, SYN2, EP1, RLP35, MYB94, AT1G44160, AT3G58940, ADT4, AT4G06474, AT2G39410,
AT5G39770, RBL, PUP8, AT4G34180, AT1G54750, AT2G42760, LOG6, NF-YA10, MIR447b, AT1G61830, AT2G31345, AT3G58520, AT1G27890, AT2G04110, AT1G51805, AT1G26800, AT2G40113, SYP73, AT5G23989, NodGS, SIP1, SHV3, AT4G31650, RHS19, FRO5,
WAKL2, AT5G10770, CYP81D1, AT3G57640, AT4G05170, GA3OX3, AT3G55050, AT4G34150, KCS12, AT3G58720, NTMC2T4, AT5G29568, RGF8, AT1G14170, AT4G06585, MEE16, AT1G54890, AAP6, MC2, PBL1, CMT1, WRKY40, AT3G25720, MYB107, AT4G32360,
CKX7, AT4G37190, AT2G41810, PDE337, AT3G61310, GSO1, PHYC, ACLA-3, DCP5, AT1G22440, PMT1, AT1G59710, CLL1, AT2G37320, AT2G22795, AMT1;3, AT1G28990, AT5G58720, PERK2, AT2G34190, AT5G54460, ANT, ATBCAT-5, PSK4, KCS5,
MT1A, BSK1, FBA6, AT2G25280, AT4G39280, RBP47C, AT1G18910, OASB, SEC14, AT2G04042, AT2G05133, AT5G37540, AT3G13310, ERO1, AT1G33930, CYCD3;1, AT1G11440, AT5G41280, AT3G19660, HCF107, AT1G52060, AT1G28390, SLD1, AT5G07675, CCR2,
DUR3, NUDT18, AT2G32220, PLL4, JAL34, AT2G12640, DCL3, GAD, MIR827, EXT3, PGSIP2, PHF1, AT1G16660, NGA3, AT3G32975, JAR1, AT5G45510, ATAUX2-11, AT1G68140, AT3G63380, PAP5, FER, AT5G50136, EMB1290, AAE7,
AT2G35742, ALP, NRPE5, AT5G51270, AT1G70970, TEL2, PME38, AT4G30490, PUB14, AT4G18000, AT2G13851, AT5G14360, AT1G09880, AT1G61270, 4CL3, AT3G03680, AT2G27660, EMB3137, SOL1, AT1G36070, AT5G06330, AT5G43030, PSBW, HB30, AT3G15357,
AT5G03640, TRM3, CNGC14, AT5G59410, PLL5, AT1G52200, AT5G18370, PAO3, AT1G53635, AT2G25430, HAE, SS3, AGL104, AT2G14878, PG2, KAT3, AT1G23510, AT1G20970, AT1G76530, AT4G13050, AT1G28680, AT5G52850, AT3G13500, AT4G02480, AT5G06520,
AT1G65080, FUT4, TET14, AT3G11310, AT5G44875, AT4G11300, ftsh3, RLP23, AT5G45000, NDL2, ABCG30, AT5G48430, AT4G04745, AT4G23490, AT4G15053, AT1G29740, AT4G28900, AT1G65850, SK32, delta-ADR, AT5G04730, NAC001, IQD6, ATRX, AT5G33330,
AT1G09400, AT5G66590, AT3G15650, VSR5, EDA8, AtkdsA1, AT3G47610, AT5G11090, AT2G35250, AT1G15400, PERK9, UFO, AT1G06170, AT5G47980, SWI3C, CAS1, AT2G34655, TPR8, MORF6, BNQ2, NAC025, CYP705A18, WOL, BSK7, AT4G39780,
ABCG1, GCS1, AT5G66580, ILL3, MC6, AT3G55646, AT2G36210, CIP1, CRK5, AT5G35526, AT1G74300, AT4G07475, AT2G15830, AT5G66240, CYP86A2, AT4G38480, AT2G47890, HLECRK, ALF5, AT5G46195, AT3G27220, AT1G78840, SAB, AT4G03490, AT5G53050,
AT5G46950, AT5G65166, WRKY7, AT4G39840, SPS1F, AT1G71691, IPP2, AT1G06330, AT2G13469, AT5G60390, AT5G62970, AT1G11490, CNGC17, STP1, AT1G28840, AT5G62610, CAT2, HB53, AT3G21965, AT1G08340, scpl18, AT3G27390, TBL28, AT5G11027, AT1G16170,
PIN6, AT5G66330, AT4G08850, FQR1, AT1G52130, AT4G20770, AT3G29034, WRKY71, TH9, CSLA14, SMAP1, RUP2, AT2G18890, AT3G21770, EXO70C2, TPPJ, AT1G66450, AT3G62080, AT4G08039, IPT5, UMAMIT37, CYP81D3, AT2G33390, IPT7, TBL7,
SUMO3, AT5G16170, AT1G13550, PAP9, ARFB1C, AT5G07650, EC1.4, AT1G52100, AOC3, PSAD-2, AT3G61035, AGD1, AT5G16210, TIP1, AT1G44125, AT4G29750, AT4G19460, MGT4, AT1G24733, CRK11, TOC64-V, AT1G17860, AT5G37072, SCPL19, ACS9,
SDG29, AT3G50540, EPF1, AT5G54400, WIP1, AT3G63360, AT5G21050, AT5G65560, AT3G54750, AT1G14600, AT2G28990, AT3G51340, AT1G61750, SEN1, AT5G13890, AT1G61500, AT1G03370, AT4G19985, TPP, AT1G50180, AT1G30720, AT3G03700, EDA12, ADF5, AT5G55180,
AT2G28970, ABCG12, D27, SRO1, TBL2, AT1G08710, AT2G33950, AT3G48570, AT1G45207, AT5G10130, AT2G15780, AT2G47120, AT5G39020, AT5G50330, GALK, PRX52, AT3G54790, CYP705A25, AT2G31290, ICK5, AT3G33055, AT1G10385, CBL7, AT1G10050, AT1G67480,
AT4G11610, CLE27, AT3G59340, AT2G22820, AT1G62120, AT1G17600, XTH30, AT4G16960, AT3G12900, B ALPHA, AT5G40510, AT3G28950, DG1, AT3G20360, LCR31, ABCG25, BARS1, AT2G07716, AUX1, AT5G38990, AT5G46910, AT5G35580, LHT1, SNRK2.2, TGA6,
AT3G47830, AT1G79740, AT5G10110, BT2, SUC2, DLAH, AT1G77520, AT5G27495, AT1G76660, AT1G52110, DET2, AT3G52920, APR1, MYB68, AT3G17090, AT5G44910, AT4G29120, AT2G33930, AT1G72870, CARB, AT1G77270, OASC, AT1G37037, ERCC1, AT5G10890,
ABCG41, PDK, AT4G29770, AT1G44120, AT1G05950, AT1G27750, KAT1, POR, PFD3, AT5G43420, AT1G63580, HSK, AT1G71910, MIR869, AT3G21450, AT4G30060, CYP705A13, BSK3, AT5G63990, BZIP17, AT4G23520, AT4G31985, FUS6, FLA1, MIR778,
AT3G56750, AT2G45360, AT1G64385, PDE149, AT2G16660, ACS, A/N-InvC, AT1G22190, AT3G04960, CYP81D8, AT1G31090, AT1G74800, AT5G43910, PGAZAT, XTH2, AT5G44375, AT2G01790, AT2G41760, AT2G28920, JAZ6, GulLO2, KAN3, AT2G41178, AT1G64890, AT5G58150,
AT4G09120, GLR2.1, MIM, CST, GLP5, AT1G64405, RLP9, AT2G47150, RMR1, AT1G30550, AOP1, MYBL2, AT1G65500, TBL21, CLA1, AT1G55880, AT5G18320, AT1G72060, PAH2, SBT4.13, AT1G76070, HAT3, AT1G11210, NF-YC8, PAKRP1,
AT2G42110, PSAT1, PIP5K3, NAC044, AT4G40050, AT1G55590, NUDT5, AT3G03500, PPI2, AT2G03510, AT3G45390, AT1G68875, LTI65, AT1G27170, AT2G21020, AT2G44060, XTH18, AT3G33058, AT1G63205, STT3A, AT1G31050, AT2G17150, AT1G29320, AT2G36560, AT1G13485,
AT5G21110, AT5G14020, AT3G48660, SOBIR1, SCPL15, AT1G78530, GSA2, BETAG4, AT2G42320, AT5G61550, AT4G31310, MYB51, AT1G27040, AT4G08860, AT2G28200, AT4G22580, SYP125, AT2G13665, AT3G12977, AT5G42860, AT3G09960, AT5G61560, CBL9, AT1G77840, AT5G64880,
AT5G36930, AT4G00700, AT5G24180, AT5G46070, SPDS3, AT3G43570, AT4G32030, AT1G53610, AT5G03377, HSFA7A, AT5G39000, AT5G44572, AT2G33760, AT1G23230, UVR8, AT3G25400, AT3G49370, AT1G65486, ZIP2, AT1G57670, AT3G09930, AT1G55450, emb2739, AT1G69980, AT3G53590,
BEN1, AT2G29010, RPS6, ABCB1, CAD6, CAT3, AT5G66310, NIA1, AT5G24610, AT3G09030, BIGYIN, AT1G51860, WRKY42, AT5G50190, AT3G01380, AT1G48090, AT1G17640, LUL3, RPS2, CCR1, AT5G45350, AT5G10410, MED6, AT5G18310, AT5G54148,
GDU5, EXO70H2, AT3G56550, AT2G33970, AT3G07195, SEP1, AT5G48140, AT1G12030, AT1G45688, AT4G01210, AT2G42520, ABCI17, SGT, AT4G00890, AT4G03480, AT5G42330, ELF4-L4, AT3G16900, PEN1, AT5G03705, 4CL5, KIPK, AT5G29613, emb1513, AT4G12870,
AT1G61660, AT4G31100, AGP11, BOP2, AT3G57120, AT5G59990, AT3G60200, ORP4A, CRK10, AT4G01610, AT3G20760, AT1G51850, SAUR21, AT3G23175, AT4G01670, AT1G64190, AT1G77122, RPS4, AT3G42900, ARR4, AT3G30281, AT3G18773, AT1G62870, WAVH2, CENP-C,
ADNT1, AT4G39420, SZF1, AT1G34360, HSFB3, AT3G56160, AT1G51790, HYP1, AT1G28930, AT1G07175, GLP8, AT1G55535, AT1G30780, PEPKR2, ATHM2, WRKY54, AT1G35830, AT3G46110, AT3G04721, AT1G79570, AT2G33847, AT3G02790, AT3G44150, AT5G55100, AT5G05190,
CYP705A9, AT5G17930, AT1G45238, PTB1, ACYB-2, VHA-A, MTM1, CYP81D7, AGL91, AT1G65845, AT2G33890, EHB1, CYP72A7, AT4G08360, AT5G35753, ACT8, GSTU9, AT2G17340, AT1G12244, OBE2, AT2G19050, LECRKA4.1, STOP1, KCS16, AT5G25100,
GA2OX4, AT5G57710, PAD3, AT5G13590, AT4G14390, AT4G12410, AT5G64170, CYP705A2, AT2G18690, HAOX1, AT5G48440, ORP3C, AT2G03810, CYCA2;3, AT4G04972, AT4G22980, AT1G22550, AT4G21902, SAC52, SYP111, IPT1, AGP22, AT2G36440, AT1G11925, AT3G52800,
ESE2, AT5G45120, CYCD4;1, AT1G78190, AT1G11500, AT4G13040, AT2G22880, AT5G52810, NQR, AT4G02370, LTI78, PP2-A7, AT2G33910, DABB1, QRT2, AT1G27100, AT5G38035, AT1G10900, AT2G36180, AT2G37780, SMC3, ckl12, URED, AT4G15030, AT2G29000,
PP2-A5, VSP1, AT1G68940, ERG28, ETG1, AT5G42420, AT3G55940, AT4G11190, AT3G07450, HO4, AT1G23710, PSBY, PP2-B2, PPC1, AT4G06750, AT3G33187, MYB23, RPL23AA, TY1, RLP4, ACLA-1, AT1G61400, UPS5, UAP56a, AT3G59052,
ATCSLA09, APC10, AT2G21480, AT1G52700, AT4G19220, AGP5, AT2G21840, AT4G26255, AT3G05320, GH3.9, AT1G23840, AT3G18280, ATL15, GDAP1, GSTF7, AT1G74120, XEG113, AT1G10865, AT1G03830, AT3G13590, AT1G10310, AT3G15200, PER4, AT1G44020, AT2G46662,
hemb2, AT2G32295, PMT5, AT5G67430, BBX18, AT1G51823, AT3G44093, PIT1, AT5G12880, CHX16, MKS1, GUS1, TTL3, AT1G53633, AT3G19430, PHT1;2, AT3G55790, RABA2D, AT4G21700, AT2G26360, AT3G05640, AT2G28440, AT5G42250, LUT2, OEP80,
YUC8, PSB29, NCED3, AT5G38250, AT5G67410, AT1G77780, AT4G23740, ABCG5, COBL1, HA1, AT2G45220, WRKY11, NAD-ME2, AT2G29995, AT5G44585, AT1G49390, AT1G19380, Hop1, RWP1, EDA39, ALD1, LYK4, AT2G40920, AT5G06990, AT1G05136,
LCR34, AT1G03610, AT1G27180, AT2G04580, AT3G62120, LPA1, PP2-B14, ATSYTF, AT3G09830, AT1G24440, AT5G60580, AT1G51890, FRS1, UGT71D1, GSTU10, AKN2, CYP83A1, CYP705A12, AT1G72890, ENGase85A, AT1G03820, AT4G01460, GH3.17, ESK1, UBC20,
AT5G03435, AT3G01513, AT5G59500, BIA1, EDA31, WRKY27, AT3G50170, TTA1, AT3G03855, AT5G54920, AT3G48860, CYCA1;1, AT5G49680, CYP78A9, AT5G24430, AT1G49100, AT4G39020, AT1G34050, AT3G22920, RLP53, AT4G27840, TRM23, AT5G49470, AT5G24070, AT3G19025,
DRM2, AT5G64460, AT5G52140, AT4G03440, ACA9, AT1G55440, NADK1, TKI1, GH9B6, ICK3, MLO3, AT4G02340, scpl50, AT1G67410, AT2G36255, GPAT1, AT4G40011, AT5G59790, FRK1, ABCG42, AT5G65500, MAPKKK14, UTR2, AT5G64100, AT1G22330,
AT4G37250, NAC086, USPL1, AT3G54366, RMA2, AT2G07704, AT3G12981, VAMP725, AT3G61810, AT4G29260, AT1G49032, CYP705A28, RLP36, AT1G77890, AT1G26940, SEC8, AT1G49050, AT5G41860, AT1G76770, AT1G77095, AT4G01516, XF1, AGO4, AT2G47740, EDA36,
EXT13, AT1G69450, AT4G14920, MIR407, MYB86, AT3G32023, DCP2, AT1G14730, AT1G73160, LOX2, AT5G48605, AT1G52930, MORF4, AT5G46260, AT1G16930, HCD1, XYLT, AT1G33230, AT3G62280, AT2G24130, AT3G09440, AT3G48710, AT3G22510, ATMAP65-6, AT5G35370,
GER2, MYB96, AT2G05550, TRX2, CSLG3, GSA1, AT3G42722, IWS1, AT4G32860, WRKY30, MYB4R1, AT2G19010, GGT1, AT1G79870, AT3G51670, CAM3, AT3G22060, AT5G62150, AT2G40400, AT1G59660, NSI, MLO12, IQD25, CBL1, AT5G04970,
CPZ, RLP46, AT4G30150, AT5G47950, AT3G47380, AT5G63040, ZF14, PRMT7, AT5G67540, AT1G78860, OCT2, AT5G14330, AT5G41660, AT3G50210, AT5G38610, PRE5, AT1G30860, AT3G19400, WAKL6, HXK3, ALATS, G3Pp3, AT2G20835, AT1G70770, DFL2,
AT4G29310, PRL, AT1G58130, AT5G38905, AT1G16916, AT5G67630, BBX29, PKp3, PROPEP3, AT3G27845, AT1G33610, AT1G62410, PSY1, AT1G49870, PEPKR1, AT1G52120, AT5G57040, MAKR5, AT2G32170, EPC1, TTL, AT2G43850, RIN3, TOC64-III, AT4G19530,
FCLY, AT3G54100, AT2G46150, AT2G41225, ABCB18, CAB1, AT1G23037, CUC3, AT2G07711, PUR ALPHA-1, RAD54, AT2G32580, AT1G65481, SQD2, AT5G59170, AT4G36230, AT2G36040, AT5G40590, AT1G20640, ANAC026, AT4G28380, AT3G48220, AT4G03460, AT1G74790, AT1G76620,
AT3G47090, AT4G15563, RL2, AT5G39861, AT4G28030, AT1G63480, BAT1, AT1G50770, ANAC087, ATCS, DOF4.7, AT3G28560, AT5G47250, AT5G52815, AT3G41979, AT4G28915, MTPA2, AT1G76520, AT2G28270, PKP-BETA1, AT1G18940, AT5G20160, AT2G19960, AT5G62420, AGL16,
PHT1;4, MYB99, AT5G06570, AT5G55560, AT3G33030, AT5G18360, MVD1, CRK34, DSS1(I), AT1G21930, PUP14, AT2G18115, WIH3, AT2G04260, AT2G22030, UBP11, AT1G26390, AT4G06700, AT4G20006, CPC, AT3G32047, AT5G48420, GSTU18, AT4G21437, AT3G13950,
LACS1, AT5G28000, AT5G25280, GTB1, NAC090, AT5G25440, AT5G51380, SPL2, AT1G26930, AT3G10300, RHS8, AT2G43620, AT5G10605, AT2G05970, AT4G08691, RBP47C', AT3G20370, AT5G63168, AT5G49430, AT2G43610, AT3G08910, TCP20, AT1G62310, AT4G35500, NAS1,
SDE5, AT3G30705, XT2, AT1G02575, ACR11, ABCI12, I-2, AT3G48960, AT4G39060, LOX5, AT3G13610, AT1G70740, AT2G39420, ALDH2C4, AT1G02360, AT1G78780, AT2G37440, AT1G72820, AT1G73970, AT3G46350, AT5G10190, E2F3, LOX4, ROPGEF6, DGAT2,
AT1G34750, AT4G24160, AT2G30850, AT4G30640, HDH, AT3G13882, AT1G48980, ABCG34, AT2G46550, AT5G46720, ISU1, AT1G31540, LOS1, AT3G32050, AT3G52470, AT2G22122, AT4G39900, RGXT3, CRK27, AT5G54760, CYP71B7, AT1G73850, Cand3, NRPB12, AT5G05400,
AT1G48640, VEL1, AT5G18180, AT3G44205, TBL42, AT4G16141, AT5G41100, AT3G61763, SIP2;1, AT4G25610, AT3G50180, CIPK15, PME3, AT2G03900, AT1G40104, AT1G29730, BUD2, AT5G35339, AT2G45850, PYR4, AT5G51590, AT3G45180, AT2G11190, AT4G22620, RPN1A,
AT4G11630, AT5G45170, ATRER1C1, AT3G43980, BGAL16, DML2, AT3G21080, AT2G19060, STZ, REV3, LOL2, AT1G13230, PMSR2, AT1G01390, AT3G44610, AT5G23160, IDL1, AGL6, AT3G21300, AT5G07310, GH9B1, AT5G08680, AT1G05575, AT1G14390, RTFL4,
CPK17, AT2G13975, AT3G09060, AT2G09992, AT4G35710, HXK2, WRKY48, AT1G09250, AT4G15740, ZAT11, AT5G36925, KCS1, AT2G38900, AT3G52535, AT1G03030, AT3G26770, AT1G71090, NIMIN1, AT5G58412, OVA6, IAA8, AT3G26910, ACS2, RLP33, TRM9,
AT5G22390, AT4G26830, AT3G46600, EMB2247, AT3G13594, AT4G00300, PAP1, AT5G23510, AT4G04925, ESP, AT4G32870, AT2G05260, EMB3147, PH1, SHN2, AT3G47110, MPK2, AT3G21940, PEP7, AT3G43146, EP3, AT2G02440, SAMC1, AT5G54370, AT1G43675,
AT5G36297, AT3G50280, AT2G43890, AT2G23710, AMT1;1, MYB41, AT4G16355, AT1G09390, AT5G37210, AT1G27120, AT1G34570, AT4G10507, AT4G25620, AT4G03923, AT5G60980, AT4G18460, AT4G20920, RRA3, AT4G27660, CRK13, AT4G28706, AT3G43540, SR1, ALAAT2, CYP71B26,
WRKY47, AT1G63740, AT3G19250, AT1G54700, AT2G39980, OPCL1, HA11, AT1G03010, AT5G55040, AT1G72125, AT5G51490, AT3G18790, AT3G42550, AT3G62990, AT5G07740, NSP4, AT4G06535, AT4G23730, SCRL21, AT3G15700, AT3G62220, AT3G47590, AT3G03670, AT1G15530, AT1G72880,
3BETAHSD/D2, WRKY36, AT1G78330, AT5G65490, AT1G65483, AT1G21010, CYP705A22, AT1G26410, AT1G04900, AT1G69030, WRKY72, GCH, AT3G53600, AT4G27020, LCR39, AT2G18370, DWA3, AT3G52870, AT3G58600, AT4G33870, TDX, AT1G66780, CHR17, AT2G25530, OZF2,
AAE18, AT5G59662, AT3G46186, CYP78A8, AT2G31860, AT2G20280, AT5G43710, mtACP2, pPLAIIIbeta, AT5G65320, ZF1, AT2G44360, AT4G24290, AT4G20820, AT5G65130, AT5G25451, AT1G78850, AT1G49000, AT5MAT, WRKY15, AT4G29780, AT5G36937, MAPKKK15, AT3G28480, AT5G19050,
AT4G23470, F8H, AT5G38210, AT4G02410, XBAT31, CYCD2;1, AT4G21366, AT5G51800, PUB24, AT5G49770, LAF3, GATA6, AT4G01380, AT1G59770, AT2G04860, AT5G38310, AT1G76120, FC2, AT5G67411, FH8, AT5G55610, AT2G38970, MIR166e, AT3G10250, WRKY19,
AT5G08460, XYP2, AT2G22510, AT3G15518, MTM2, CYP84A4, AT3G51057, GSR 1, AT1G78170, AT5G58900, AT1G17930, AT5G41420, ATPMEPCRC, CYP707A3, AT1G35340, AT3G21650, AT1G33840, UGT72B3, AT1G01471, AT3G21351, NIP3;1, AT3G48237, FASS, sks4, AT1G31355,
RD21A, LPPepsilon1, AT1G35333, AT3G15250, AT2G44340, ARGOS, AT4G14060, NAC046, AT1G28400, AT2G33255, AT2G05803, RPM1, AT1G07473, AT5G08310, AT5G66790, AT4G16230, AT4G22840, AT1G67105, AGL20, AT5G49170, CYP86A4, AT1G32120, AT1G62301, PLL2, AT4G20730,
AT5G07770, AT1G60783, AT5G14860, AT3G20380, AT4G00090, AT1G07280, AT3G06880, AT1G20100, FBW2, AT1G23000, HRD, AMSH1, ACA11, AT3G49130, WIP4, ckl4, ABR1, AT3G17365, AT3G23760, AT5G48560, AT3G12915, AT3G04500, AT1G64625, AT1G07580, AT3G01960,
PDF2, GLIP3, AT4G16563, AT2G36690, AT4G34950, AT1G13480, NPG1, AT1G22520, AT4G18630, AT3G58890, NUDT4, AT4G24090, AT2G17043, AT1G18382, HAP6, AT4G04670, AT1G11670, SUS6, AT1G53330, AT3G49400, UPI, AT5G47740, AT4G10140, CDS1, AT2G01370,
OFP18, ATMND1, TAFII59, c-NAD-MDH1, DWF1, ZW9, LCR43, NHL8, AT4G27852, AT1G34320, ABCG21, AT3G25610, CLE1, WRKY49, AT5G57400, AT1G76780, CESA1, ALMT12, LBD35, NPR4, AT1G62370, AT3G57700, AT1G58037, AT1G45015, RPL23AB,
SHI, AT1G02990, AT2G16530, AT1G30730, NPC1, AT2G28710, NRPA1, ERF7, AAP4, SHS1, AT3G60286, UBC33, emb2746, ZAT6, AT4G12090, AT3G24580, SAC9, AT5G64550, AT2G17760, AT2G43210, PHS1, PRR5, AT3G61610, AT2G31820, AT2G01130,
AT3G59765, CRK26, AT5G53110, AT1G29850, AT1G67510, WIH2, ROC1, BAP2, AT3G60940, AT1G11540, AT1G53366, LCR16, AT3G25680, AT3G52710, OXS2, FLR1, KT1, GRI, AT1G10090, AT1G29450, AT1G34300, ENP, AT2G27590, AT2G32350, TH7,
AT2G42060, MYB92, AT3G17100, AT1G12423, AT2G34350, AT2G24370, SUVH6, AT5G12420, AT5G51300, AT4G12490, AT1G26690, ZIP9, AT5G06480, AT2G06822, DEL3, MES15, AT5G48680, CYP71B2, AT3G47490, CER3, ARSK1, MYB70, CUC2, SD2-5, AT2G33780,
AT1G61850, AT3G46616, AT5G44220, AT1G29179, GulLO3, AT3G02430, AT3G18450, EMB3114, AT4G13500, ABI1, AT1G66180, EDS5, AT1G67328, KING1, AT3G51330, AT1G21920, AT2G03470, AT1G44060, CRK31, HKT1, AT4G27640, ELF5A-3, TRZ4, AT1G48220, ABA4,
CAD1, FD3, AT1G07650, GATA14, AT3G60710, AT2G28810, AT1G47480, RCD1, PSK6, AT5G48770, AT1G20310, AT1G22060, AT1G55100, AT1G28740, AT1G53120, AT1G09750, AT5G41170, AT2G25460, CLC2, AT4G01110, RIN4, NAS2, AT3G19530, AT2G20030, AT1G65690,
AT4G24840, OCT6, AT1G54240, WAG2, SBT4.12, AT5G53990, AT2G07811, AT5G64690, AT5G50860, AT3G27400, AT5G16900, AT5G63340, AT2G26370, AT3G20270, ILR3, AT5G10340, PYD2, AT3G44400, AT3G27200, AT2G15840, AT1G19390, GH9B16, AT1G55700, RLP19, AT4G31230,
AT1G66310, MTHFR2, AT1G03457, AT1G24600, FRU, AT3G26440, CYP705A1, AT1G76360, AT3G16510, PP2-B6, GTR2, AT1G63230, AT2G39530, AT4G12065, SRS, AT3G17490, AT3G07210, AT5G11250, PHT1;3, KU80, AT5G18750, AT3G18840, AT3G61950, EXO70H5, AT1G30350,
OBP2, AT3G50130, AT3G24790, AT5G18650, PDIL1-3, BBX28, GGPS4, CMPG2, BOP1, AT2G02610, AT2G16535, ROPGEF2, AT5G12040, AT5G41300, AT5G01660, AT1G72950, AT4G12010, AT1G55690, AT3G21620, AT1G21680, MYB87, LigB, ATBFRUCT1, AT1G04230, AT3G58280,
PER64, SFR6, AT2G46915, AT2G06922, AT5G11970, SPL1, UGP2, AT1G49230, GDH2, SNRK2.3, AT3G27150, AT4G25090, PBE1, AT4G28088, DIR6, AT5G44090, ABCB24, SDR5, UPS1, AT5G60280, MYB121, NAXT1, AT4G27190, CYP705A6, SDR3,
AT3G24610, AT3G22030, AT3G13898, AT5G45760, AT5G53030, FAH1, AT5G37980, AT1G01453, DAR6, AT1G43171, AT5G66340, pEARLI4, AT5G01200, AT1G33880, AT4G01897, MPK17, AT3G27420, AT4G26380, AT4G20000, MAMI, GER1, AT2G10330, AT5G23760, AT4G11945, AT5G40860,
AT3G01030, NHL3, SULTR1;1, AT3G61270, RR21, AT5G10504, LBD9, NRT2:1, AT4G00165, TTL4, AT3G07260, AT3G12040, AT1G26100, AT1G08210, AT4G22640, BPEp, WRKY29, AT1G25390, RRTF1, AT2G34330, AGD9, AT5G18500, AT1G55750, AT4G22020, AT5G14940,
AT1G07160, AT2G06025, AT3G14740, PROT2, AT3G60780, AT1G54955, AT2G03580, AT1G28790, IAA14, AT1G54445, DEX1, AT1G26850, AT3G26490, AT2G44220, NST-K1, BAK1, LCBK2, ECA2, AT3G50860, emb1027, AT3G46690, AT1G74910, PYD1, APRL5, MTHFR1,
AT1G52810, AT1G75000, AT3G18779, AT5G64830, AT1G51610, BETA-VPE, AT4G16630, AT5G35736, AT4G11940, AT3G54270, TAF6B, NRT1:2, AT5G25970, AMP1, AT5G15270, NIP5;1, CARA, AT2G28570, CK1, LINC4, NAP1;3, RRS1, AT3G13800, LCR84, AT1G52710,
VSR7, FRO2, TRM8, AT4G40070, NF-YC3, CYP706A7, AT3G07750, AT5G50140, AT5G35607, AT4G04750, CYS2, ARI8, PBP1, LUH, AT1G33440, FH19, RIF10, AT3G25600, AT5G53135, AT1G14240, AT2G01010, AT4G16650, AT1G32460, PIRL8, RR3,
AT3G15310, AT3G55605, AT4G31410, AT1G05700, TI1, AT5G23340, KRP6, WR3, AT4G10520, THO7, AT5G14520, CSLA03, AT1G28307, AT1G31220, AT4G00390, AT4G06534, AT5G60548, SYN1, AT1G77290, AGP18, AT2G13910, AT4G37900, DIN9, AT4G39830, AT1G13000,
KCS21, LNG1, IAA28, AT1G04360, AT5G24040, MLO14, GFA2, AT2G34150, AT5G40690, AT1G17495, LYM2, NIP6;1, AT5G06740, BSL1, AT1G50130, PEN2, ACO2, PRXCA, CSLC6, HEMA2, YLS5, AT1G26380, AT4G23610, VHP2;2, OASA2,
AT4G07630, AT2G42460, HEMG2, AT3G13820, AT3G19240, AT4G13495, SOBER1, AT1G24320, AT4G16040, CP1, AT2G22160, AT4G27620, AT1G45229, AT2G07880, FLA15, AT3G43890, MAP70-3, AT2G40230, CYP702A7P, DMR6, AT1G21300, AT1G78250, AT3G06130, AT1G03590, AT3G23390,
AT1G63820, AT3G52240, AT2G38920, GATA10, AT3G04140, WRKY17, AT2G37435, AT3G45030, MYB39, SWEET7, AT4G23515, AT3G62422, AT1G80450, OFP15, EXO70H1, AT5G30380, TRM21, TT8, AT4G02540, BSK9, AT2G38823, PEX11D, IGMT2, VCL1, AT2G28450,
IGMT4, AT3G53950, HA2, AT5G01734, AT5G05140, AT2G11150, LBD16, LYK5, AT5G61890, SAE2, GAE6, AT3G63095, AT1G25886, CAM2, AT5G51795, AT1G69890, GID1C, FMO GS-OX3, AT2G29790, AT5G37478, AT3G57480, AT2G29065, AT3G56410, AT2G13940, IRX1,
TPK1, AT3G29771, CIPK13, AT3G30335, AT5G49040, AT4G16195, VDAC1, AT5G63200, AT1G75710, AT5G39090, AT3G09385, AT5G60615, AT1G11370, AT4G02250, UGT76B1, AT5G49665, AT5G57230, AT2G11135, AT2G02795, TTN7, GAE1, AT5G46295, AT2G13170, AT3G48080, AT1G55430,
AT3G11860, MS2, AT1G12590, CYP705A15, UVH1, IRT1, AT1G71200, AT4G08340, AT5G21940, AT5G28600, AT1G48070, CYP705A33, MYB98, AT1G15885, AT2G39518, HDG11, BT5, PUCHI, AT3G56300, AT3G07340, AT4G38200, AT2G36680, RTL1, TOPP1, ATGSTF13,
PIP5K9, AT5G64090, AT3G29725, HMGB2, AT5G64552, XYL1, AT3G22150, AT3G24780, AT1G12190, RLM3, AT2G28960, AT1G31319, CYP86A7, GASA5, AT1G10440, AT5G44680, Kin3, NHO1, CYP718, PUB12, WRKY8, TLP7, AT5G08650, AT3G50120, GTE2,
ACS8, AT1G55400, AT4G03010, SIEL, LBD24, ILL5, AT3G46990, AT1G51900, SPPL5, NiaP, AT3G05390, NF-YA2, AT4G22470, AT5G54710, AT5G59680, AT1G36970, PID, AT2G13500, CLV1, AT1G56460, AT2G46940, AT4G16500, AT5G49560, NSL1, AT5G01130,
PSKR2, PUB18, emb1967, CYP735A2, AT2G33509, AT5G15260, ATI1, AT5G03700, AT1G70810, AT1G60420, AT1G69520, AT1G19968, AT2G04100, AT4G27270, AT4G17520, RK3, CERK1, AT1G02550, AT1G06000, SLY2, AT1G59910, AT2G37700, AT4G28260, AT3G54150, HWI1,
AGP4, CYP710A3, ATG2, AT2G41342, AT3G45400, AT5G28935, AT5G55132, FAS2, OGG1, AT1G73875, FLC, AT5G53486, AT5G60270, AT3G09490, AT3G49050, AT2G36470, ATSAC1B, CSLA11, AT3G07230, RLP11, AT4G01740, HR3, AT4G12270, ACD6, AT1G70420,
HDG10, MAPKKK5, AT2G23200, AT4G21865, ATGP4, CPK5, AT3G57958, PSK2, AT3G51360, AT3G18640, ALPHA DOX2, AT1G24068, LOV1, AT1G11920, AT5G07360, AT1G13310, LOG4, EMB2766, AT3G49930, RAP2.7, AT2G08986, AT3G28430, AT3G01830, AT5G16110, RABA1b,
AT5G41380, MIR395f, AT1G53370, AT4G23540, VAMP727, AT3G59230, PTR3, TAP46, AT5G59260, AT4G26220, AT5G19175, AT5G42440, AT5G01890, AT1G32780, AT1G67620, AT4G34400, KUP5, CNGC3, VAP27-1, AT1G58050, UGD2, AT5G36903, XIH, BGAL5, PHV,
GBF3, AT3G53668, CNX5, AT5G54700, AT2G39210, AT5G60760, AT2G38870, AT5G05598, AT3G06142, AT1G07170, AT5G09880, MIR167a, AT3G50040, FP3, AT5G11850, scpl20, BZIP53, AT1G53350, RDUF1, HB-7, ISA1, AT4G36945, AT2G01023, AT3G29220, AT1G73740,
CER7, VRN1, NUDX25, AT3G28923, AT3G45440, AT1G75640, AT1G07200, AT1G69900, CNX7, AT1G45242, AT3G44060, MRPL11, AT5G38212, AT2G05910, ATB' GAMMA, AT3G51440, AT3G20340, AT5G08690, AT1G17940, AGL66, ABCB11, AT4G08450, AT1G64830, AT3G27997, APK2A,
AT2G39580, AT5G47070, VSR6, AGD8, AT5G11325, EHD2, AT5G51730, KAC1, LAC5, WAKL4, AT5G67510, AT1G47860, AT4G30350, AT4G24530, WRKY58, AT1G56480, AT1G43895, HCF136, CRK28, AT4G28360, AT2G37820, ERO2, AT1G33817, ZIP5, AT1G09195,
AT2G36402, CLC-D, AT4G35985, WRKY33, UMAMIT19, WRKY51, ABA1, AT5G46080, AT2G38010, BZIP28, AT2G22660, AT4G01890, AT3G30650, MYB84, DD18, AT1G80831, IOS1, AT2G22220, AT5G46890, ATK1, AT5G03490, EXT4, AT5G22560, CDEF1, AGP30,
ACBP3, HCF152, AT2G32520, AT4G21215, URH1, AT1G67690, AT4G16162, MEE39, FZR2, LARP1a, NLA, AT5G19230, AT2G18570, CPK29, AT1G58070, AT2G31990, AT2G02630, AT2G17610, GA20OX3, AT1G22200, XTH29, CLE14, GH9B17, LHT7, AT1G23205,
AT4G23720, TAS1C, AT1G59740, AT5G03430, AT1G16225, CalS7
